# ZNF175 human tf ARCHS4 coexpression

Organism: Homo sapiens
Source: Enrichr library ARCHS4 TFs Coexp
Set type: genes whose expression correlates most with the named gene across public RNA-seq samples
Resource: http://amp.pharm.mssm.edu/archs4

Genes (299):
RP11-102M11.1, STXBP5, TBC1D15, FER, BMP2K, LRIG2, GHR, DCAF10, HVCN1, ANP32AP1, PURB, RP11-402G3.3, USP1, ZNF439, PRDX2P4, MICOS10, C5orf22, PSG10P, TMEM266, HERC2P2, ZNF603P, AC010287.1, FAM131A, SAGE1, AC006042.8,
RPS7P13, PIGX, AP003068.18, HAUS2, CD80, ZNF891, DDHD2, CTA-276O3.4, RP11-51L5.5, SEPTIN14, TAL1, CT83, MAPKAPK5, MTND5P26, MGAT4C, SPAST, RIPPLY3, RP11-151H2.3, CTC-471F3.5, TCP11L2, WHAMMP3, MAGEA8, MTHFR, SLC9A9, HFE,
SIGLEC11, GATA1, RP11-681L4.2, C10orf120, TLCD4, RPS12P27, TCP11X2, RFFL, NBPF14, BNIP3P28, CHMP4BP1, RP11-3J10.7, GCOM1, RPL29P25, OR51B4, ZDHHC4P1, SPATA1, AP006285.2, DGKD, CTD-2235C13.1, SLC60A2, KCNA7, GMEB1, EGF, S100Z,
FGF22, RPIA, NPIPB15, FCRLA, ORAI2, CD33, RPL23AP97, TUT7, LDAH, ZBTB35, CDC42SE2, RP11-726G23.12, GTSF1, GLDN, GALK2, H2BC8, GP9, INPP5B, RP11-566K19.12, UBAC1, MSH5, CDC27P3, IL40, ZBTB34, NRDC,
DMP1, NUP214, HLA-DOB, RPS12P23, METTL21A, DAB2, RPL31P28, RP11-1O7.1, RP11-680E19.1, MDFIC, USP8P1, ANKRD36BP2, IL21, KEL, ARMC3, KCNK6, TSLIG3C, PRAME, MICD, HERC1, HERC2P9, RP11-632K20.7, BRD10, ZNF445, RP11-20L24.1,
SLC52A1, CCDC57, CSF2RA, TBX6, AC073657.1, SH2D3A, SLC35D4, MICE, TERB1, RPL23AP53, RP11-814E24.3, PI4KAP1, ZFP3, CNST, FAR2P4, RP11-641C17.4, KCTD9P1, GS1-600G8.4, DUSP19, RPSA2, MTND5P14, AKAP5, RP1-34B20.4, CLEC1B, LLPH,
GABRR2, SEC14L1, SLC30A9, CRLF3, EIF3EP2, IL31, WFDC1, FFAR1, RPSAP29, CEP44, RP11-551L14.4, FBXO4, RP11-50E11.2, ELL2P1, IFIT6P, RP11-510I21.1, AP006285.1, VN1R12P, RSRC2, NECTIN4-AS1, DENND2C, OR2B6, SPC25, AC136352.3, ZNF264,
CTD-2666L21.1, FAM221A, WHAMMP2, PKHD1L1, RP11-58C22.1, LRRC8C, E2F5, RPS12P26, IL3, DOCK11, RPS10P20, AC090154.1, PTCRA, CABP4, TMEM131L, ZNF275, HERC2P3, RP11-810O3.2, PPIAL4E, SMG9, KRT18P18, OR10AA1P, SPDYC, TRIM52, ZSWIM7,
ZNF383, RP11-321A17.3, F2RL3, RP11-22B10.3, DDX18P1, C1orf167, RP11-473P24.2, ZNF506, PER2, RADX, DMC1, SLFN14, GOSR1, SERPINH1P1, GMPSP1, UBE2I, VPS13C, RP11-351I21.6, CPED1, ANAPC5, OSBPL10, FBXO7, ARHGAP6, AC005477.1, CTCFL,
IL2, TRIM68, TSPAN10, TRIM13, TRIM22, H2BC15, AC005300.5, RP11-90P5.1, SLC26A8, NPM1P51, ZNF410, ANKRD30B, RP11-384B12.2, ZYG11A, ZNF665, SH3TC2, RPL30P13, RP11-137J7.3, RPL19P1, RPL15P1, MARCHF1, TADA2A, EPS15P1, PCM1, LATS2,
HBBP1, ADNP2, RP5-1000K24.2, BX004987.1, RHAG, EED, STAMBPL1, RP13-93L13.1, SMPD4P1, SLC38A11, AP000797.1, PHYHD1, FAM178B, AC069063.2, VN1R7P, CFAP97D1, RP11-90H3.2, ELOCP19, RPP14, BACH1, H2BC16P, IGHV5-78, ERCC8, COX6B1P3, C16orf96,
AL645728.1, SLC7A5P2, ZNF789, ABCB10P4, ERBIN, ADAM3A, AL354822.1, STK10, RP5-935K16.2, RP11-299L17.1, ARHGAP18, ITGA2B, HAP1, THOC2, UPF2, FBXO39, MROH9, FAM124B, MTHFD2L, ANKRD55, UNGP1, LCN15, NAP1L4P3, NHLRC2
